Set: WP_FOCAL_ADHESION_PI3K_AKT_MTOR_SIGNALING
Species: Homo sapiens
Database: MSigDB 2026.2.Hs, WikiPathways
Description: Focal adhesion PI3K Akt mTOR signaling
Exact source: WP3932

Members (304):
GNGT2, AKT2, IL4R, CHRM1, IL2RA, PDGFA, MDM2, ITGAM, GNB2, TBC1D1, ANGPT2, EPO, FGFR1, RAB11B, VEGFC, PPP2R5C, FGF12, CSH1, KDR, VEGFD, PPARGC1A, PIK3C2B, LAMA3, PDGFC, GNG12,
ITGB7, FGF11, ITGA9, IBSP, ITGB2, PPP2CB, LAMA4, FGF7, INSR, TSC2, PELO, COL4A2, GNG13, MLST8, PIK3CD, COL4A4, LAMA5, PRKAA2, ITGA5, AKT1S1, HSP90AB1, COL2A1, IL2RB, NGF, PPP2R5D,
IFNA7, CHAD, VEGFA, VEGFB, NOS2, FGF21, LPAR1, ITGA3, PDGFRA, FGF19, ITGAX, FGF3, PRKAA1, KITLG, COL4A1, ATF4, IL7R, PHLPP1, PDGFD, COL5A1, CAB39, GNG2, FGF22, COMP, HIF1A,
HSP90B1, COL1A2, VWF, IRS1, TCL1A, TNN, FLT4, ANGPT1, COL3A1, ITGA11, LPAR3, KRAS, FGFR2, IKBKB, FOXO3, GNB1, RPTOR, SLC2A1, FOXO1, INS, RPS6KB2, CASP9, NOS1, ITGA7, THBS4,
EPAS1, RAF1, LPAR6, STK11, SOS1, AKT1, FLT1, DDIT4, COL6A2, GNG3, JAK2, MAPK1, FGF9, BAD, PPP2R1A, ITGAE, PPP2R2B, PGF, EFNA5, CREB5, STRADA, GRB2, PFKFB3, IL2RG, PPP2R5B,
RAB2A, PDGFRB, HIF3A, PHLPP2, FN1, ITGB6, CDC37, GNB4, OSM, COL4A6, EGF, TSC1, LAMB3, PDPK1, EIF4E2, LPAR2, PFKFB4, RPS6KB1, HGF, RPS6, RELN, PIK3C2A, LPAR5, JAK3, EFNA1,
OSMR, ELAVL1, CREB3L2, PPP2R5A, PRLR, TCL1B, IGF1R, COL5A3, CSF1, ATF2, SREBF1, ITGAD, GNB3, TNC, ITGAV, MAP2K2, EIF4EBP1, IFNB1, ITGB5, IL6R, JAK1, PIK3CA, GNG4, PIK3CG, FGF20,
CDKN1A, FGF16, PIK3IP1, CDKN1B, MTOR, GYS1, NRAS, EIF4E1B, PFKFB2, COL11A2, ULK1, CSHL1, EIF4B, IFNAR1, TEK, PPP2R2C, PPP2CA, ITGA2B, PIK3R5, PDGFB, CSF3, FGF4, ANGPT4, LAMB2, RAB10,
LAMC2, PPP2R3A, HSP90AA1, RAB14, PTEN, RHEB, EPOR, PIK3R1, GNG8, EFNA2, CREB3L4, EFNA4, CREB1, NOS3, IFNAR2, IKBKG, MET, SLC2A4, THBS2, GNGT1, FGF18, GNG11, MAPK3, KIT, ACACA,
PPP2R3C, CRTC2, PPP2R5E, GNG10, PPP2R2D, ITGB8, FGFR3, FGF2, SPP1, ITGB4, ATF6B, EGFR, ITGA10, TNXB, GNG5, ITGA6, PIK3R4, FOXA1, FGF1, PTK2, FGF10, CSF3R, IRS4, PPP2R1B, AKT3,
THBS3, FGF8, EIF4E, ITGA4, MAP2K1, NGFR, CREB3L3, PFKFB1, CSF1R, LAMA2, CREB3L1, SLC2A2, ITGB1, IL3RA, F2R, PRL, GYS2, FGF13, ITGB3, TNR, CHRM2, PIK3CB, EPHA2, FGFR4, FGF14,
HRAS, ITGA2, EFNA3, FGF17, LAMB1, ITGA8, GHR, LPAR4, COL11A1, THBS1, FGF6, GSK3B, RAB8A, PIK3R2, ITGAL, LAMA1, SLC2A3, COL5A2, VTN, LAMC3, LAMC1, LIPE, GNG7, IL2, COL1A1,
CREB3, CAB39L, IGF1, IRS2
